regulation of body fluid levels
Homo sapiens, miEAA, miRPathDB GO Biological process mature

microRNAs (19):
hsa-miR-1-3p, hsa-miR-106a-5p, hsa-miR-1249-3p, hsa-miR-125a-5p, hsa-miR-125b-5p, hsa-miR-126-3p, hsa-miR-143-3p, hsa-miR-146a-5p, hsa-miR-1471, hsa-miR-155-5p, hsa-miR-199a-5p, hsa-miR-204-5p, hsa-miR-205-5p, hsa-miR-206, hsa-miR-224-5p, hsa-miR-29b-3p, hsa-miR-34a-5p, hsa-miR-451a, hsa-miR-6826-5p
